Aromatic-L-amino-acid decarboxylase (DDC)
Therapeutic Target Database, successful target

Gene: DDC
Synonyms: DOPA decarboxylase; AADC
Class: Carbon-carbon lyase
EC number: EC 4.1.1.28
Function: Catalyzes the decarboxylation of L-3,4-dihydroxyphenylalanine (DOPA) to dopamine, L-5-hydroxytryptophan to serotonin and L-tryptophan to tryptamine.

Drugs by highest clinical status
Approved: Vitamin B6 (cofactor); Carbidopa (inhibitor)
Phase 3: Patrome (modulator); Benserazide (inhibitor)
Phase 2: AV-201 (modulator); PTC-AADC; VY-AADC; GT-AADC
Phase 1/2: ProSavin (modulator); OXB-102
Phase 1: VY-AADC01
Investigative: Noradrenalone (arterenone) (activator); 3-hydroxybenzylhydrazine (inhibitor)
